Organism: Homo sapiens
Source: Harmonizome dataset GeneRIF Biological Term Annotations
Set type: biological term
Association: gene-biological term associations from literature-supported statements describing functions of genes
Measurement: association by literature curation

Genes (7):
ACACA, LEP, MLXIPL, NR1H3, SCD, SCD5, SREBF1

Gene list: scd1
